Organism: Homo sapiens
Source: Harmonizome dataset GeneRIF Biological Term Annotations
Set type: biological term
Association: gene-biological term associations from literature-supported statements describing functions of genes
Measurement: association by literature curation

Genes (12):
- CDH5 (cadherin 5)
- GABRR1 (gamma-aminobutyric acid type A receptor subunit rho1)
- P2RX1 (purinergic receptor P2X 1)
- P2RX2 (purinergic receptor P2X 2)
- P2RX3 (purinergic receptor P2X 3)
- P2RX4 (purinergic receptor P2X 4)
- P2RX6 (purinergic receptor P2X 6)
- P2RX7 (purinergic receptor P2X 7)
- PANX1 (pannexin 1)
- RAB5A (RAB5A, member RAS oncogene family)
- SOD1 (superoxide dismutase 1)
- TMSB4X (thymosin beta 4 X-linked)

Set: p2x4
